melanosome
Rattus norvegicus, Gene Ontology annotations

A tissue-specific, membrane-bounded cytoplasmic organelle within which melanin pigments are synthesized and stored. Melanosomes are synthesized in melanocyte cells.

Identifier: GO:0042470
Parent terms: is a pigment granule
Child terms with annotated genes: melanosome membrane (22)
Aspect: cellular component
Evidence codes: IBA biological aspect of ancestor; IDA direct assay; IEA electronic annotation; ISO sequence orthology; ISS sequence or structural similarity

Genes annotated directly (4):
- Rab27a (RAB27A, member RAS oncogene family): is active in, IBA | located in, IDA PMID:17043139; ISS; IEA; ISO
- Rab38 (RAB38, member RAS oncogene family): is active in, IBA | located in, IDA PMID:17043139; IEA; ISO
- Gna13 (G protein subunit alpha 13): located in, ISS
- Oca2 (OCA2 melanosomal transmembrane protein): is active in, IEA; ISO

Genes annotated directly: located in, ISS; IEA; ISO (39):
- Hspa5 (heat shock protein family A (Hsp70) member 5)
- Bace2 (beta-secretase 2)
- Dnajc5 (DnaJ heat shock protein family (Hsp40) member C5)
- Pdcd6ip (programmed cell death 6 interacting protein)
- Atp6v1b2 (ATPase H+ transporting V1 subunit B2)
- Rab2a (RAB2A, member RAS oncogene family)
- Rab1a (RAB1A, member RAS oncogene family)
- Pdia3 (protein disulfide isomerase family A, member 3)
- Mmp14 (matrix metallopeptidase 14)
- Capg (capping actin protein, gelsolin like)
- Ggh (gamma-glutamyl hydrolase)
- Sec22b (SEC22 homolog B, vesicle trafficking protein)
- Tmed10 (transmembrane p24 trafficking protein 10)
- Snd1 (staphylococcal nuclease and tudor domain containing 1)
- Pdia6 (protein disulfide isomerase family A, member 6)
- Atp1a1 (ATPase Na+/K+ transporting subunit alpha 1)
- Slc3a2 (solute carrier family 3 member 2)
- Atp6v0a1 (ATPase H+ transporting V0 subunit a1)
- Rab5al1 (Rab5a, member RAS oncogene family-like 1)
- Hsp90aa1 (heat shock protein 90 alpha family class A member 1)
- Ctsb (cathepsin B)
- Hspa8 (heat shock protein family A (Hsp70) member 8)
- Hsp90b1 (heat shock protein 90 beta family member 1)
- Tfrc (transferrin receptor)
- Cct4 (chaperonin containing TCP1 subunit 4)
- Cd63 (Cd63 molecule)
- Ywhaz (tyrosine 3-monooxygenase/tryptophan 5-monooxygenase activation protein, zeta)
- Ppib (peptidylprolyl isomerase B)
- Hsp90ab1 (heat shock protein 90 alpha family class B member 1)
- Rab9a (RAB9A, member RAS oncogene family)
- Tmem33 (transmembrane protein 33)
- Itgb1 (integrin subunit beta 1)
- Ywhae (tyrosine 3-monooxygenase/tryptophan 5-monooxygenase activation protein, epsilon)
- Rac1 (Rac family small GTPase 1)
- Flot1 (flotillin 1)
- Tpp1 (tripeptidyl peptidase 1)
- Rab5a (RAB5A, member RAS oncogene family)
- Rab35 (RAB35, member RAS oncogene family)
- Ran (RAN, member RAS oncogene family)

Genes annotated directly: located in, ISO (16):
Ctns, Apoe, Slc2a1, Gchfr, Gpr143, Rpn1, Myo7a, Bsg, Mlph, Sytl1, Stom, Myo5a, Atp6v1g2, Sytl2, Lamp1, Stx3

Genes annotated directly: located in, IEA; ISO (15):
- Ankrd27 (ankyrin repeat domain 27)
- Calu (calumenin)
- Ganab (glucosidase II alpha subunit)
- Hps4 (HPS4, biogenesis of lysosomal organelles complex 3 subunit 2)
- Itgb3 (integrin subunit beta 3)
- Mfsd12 (major facilitator superfamily domain containing 12)
- Myrip (myosin VIIA and Rab interacting protein)
- Pdia4 (protein disulfide isomerase family A, member 4)
- Rab17 (RAB17, member RAS oncogene family)
- Rab5b (RAB5B, member RAS oncogene family)
- Rab5c (RAB5C, member RAS oncogene family)
- Sdcbp (syndecan binding protein)
- Sgsm2 (small G protein signaling modulator 2)
- Slc24a5 (solute carrier family 24 member 5)
- Syngr1 (synaptogyrin 1)

Genes annotated directly: is active in, IBA | located in, IEA; ISO (7):
- Tyrp1 (tyrosinase-related protein 1)
- Pmel (premelanosome protein)
- Mlana (melan-A)
- Rab27b (RAB27B, member RAS oncogene family)
- Mreg (melanoregulin)
- Tyr (tyrosinase)
- Dct (dopachrome tautomerase)

Genes annotated directly: located in, IEA (11):
- AABR07048992.1
- Anxa2 (annexin A2)
- Anxa6 (annexin A6)
- Cltc (clathrin heavy chain)
- Cnp (2',3'-cyclic nucleotide 3' phosphodiesterase)
- Ctsd (cathepsin D)
- Erp29 (endoplasmic reticulum protein 29)
- Fasn (fatty acid synthase)
- Haus8l2 (HAUS augmin-like complex, subunit 8 like 2)
- Myh11 (myosin heavy chain 11)
- Slc1a4 (solute carrier family 1 member 4)

Genes annotated directly: located in, ISS; IEA (8):
Slc1a5, Nap1l1, Trpv2, Atp1b3, Ahcy, Ywhab, P4hb, Ncstn

Further genes annotated to more specific terms (9):
- Th (tyrosine hydroxylase)
- Abcb6 (ATP binding cassette subfamily B member 6)
- Atp7a (ATPase copper transporting alpha)
- Rab7a (RAB7A, member RAS oncogene family)
- Tpcn2 (two pore segment channel 2)
- Slc45a2 (solute carrier family 45, member 2)
- Canx (calnexin)
- Gpnmb (glycoprotein nmb)
- Dtnbp1 (dystrobrevin binding protein 1)
